Organism: Rattus norvegicus
Source: Rat Genome Database disease ontology annotations
Evidence codes: ISO sequence orthology

Genes annotated directly (2):
- Ift172 (intraflagellar transport 172): ISO from OMIM; ISO from ClinVar PMID:16199547
- Krtcap3 (keratinocyte associated protein 3): ISO from ClinVar PMID:28492532

Disease: short-rib thoracic dysplasia 10 with or without polydactyly
An asphyxiating thoracic dystrophy that has material basis in homozygous or compound heterozygous mutation in the IFT172 gene on chromosome 2p23.
Identifier: DOID:0110091
Synonyms: SRTD10
Parent terms: is a asphyxiating thoracic dystrophy; is a autosomal recessive disease
